# endocytic vesicle

Organism: Homo sapiens
Source: Harmonizome dataset COMPARTMENTS Text-mining Protein Localization Evidence Scores
Set type: cellular component
Association: protein-cellular component associations from automated text-mining of biomedical literature
Measurement: association by text-mining

A membrane-bounded intracellular vesicle formed by invagination of the plasma membrane around an extracellular substance. Endocytic vesicles fuse with early endosomes to deliver the cargo for further sorting. (Gene Ontology, GO_0030139)

Genes (574):
LAMP1, DECR1, TF, ACP3, CTSD, SLC11A1, AKAP13, EEA1, HAS1, MPO, FTL, FTH1, TFRC, HLA-B, LAMP2, TLR2, RAB5A, MRC1, CORO1A, ATP12A, ATP4A, IRGM, ESX1, MYO1G, CD4,
DNAH8, KRT38, CARD17P, CD63, ALB, PRF1, SLC11A2, MYD88, ACTA1, PI3, PIK3C3, SYK, GUSB, CDC42, CTSS, LPO, LYZ, TNF, RAC3, RAC1, AAK1, RAB34, KRT83, RAC2, RILP,
EPS15, ARRB2, CAT, AP2M1, SNX9, AP1M2, FLOT1, TLR9, ARRB1, DNM2, AMPH, SNAP91, ARF6, NLRP3, AKT1, APOE, NLRC4, FCGR2A, VAMP3, PLD2, HCK, TLR4, MYO6, CTSB, HLA-A,
ADRB2, TIMD4, EPX, CTSL, SRC, IL1B, AP2B1, CARD9, LTF, KRT36, DNAJC6, PTBP2, AIM2, RAB20, ATG5, VAMP8, LRP2, RHO, NSF, SUPT20H, RAB1B, M6PR, CALM2, CALM3, CALM1,
BECN1, TRIP10, RAP2B, RAB27A, NLRX1, DNM1, ITGAM, SOD2, CD86, GAK, ACP2, ATN1, CLEC7A, WASHC3, PLEK, MYO1B, PIP4K2A, SLC34A1, SLC40A1, EDA, MERTK, DAB2, EGFR, TG, CPVL,
ALPG, ALPP, ALPL, TLR7, GIPC1, UGT2B17, FNBP1, RAB5C, INS, CFTR, NIPSNAP3A, SAR1A, ARF3, HTRA1, STON2, CAV1, GLB1, ANXA3, CYBA, TLR6, ROR2, GPR155, TLR1, KRT37, RAB1A,
SLAMF8, CTSG, MORN2, IL31RA, RAB23, RAB7A, HSPD1, NOS2, NT5E, CANX, ATP11A, CST9, CD68, RAB2A, VTI1B, ANXA1, KIFC2, SYT5, EPN1, ATP6AP1, SNAP23, VAV1, DUOX2, CD80, TMEM176B,
STX4, DCTN1, PIP5K1C, FGR, HLA-DMA, ANXA2, CR1, CUBN, TLR8, ATG7, STX18, DUOX1, MON1B, CD79A, ANKH, ODAPH, LRRC59, DRG1, MYO7A, CAMP, LIPT2, PLA2G1B, ARHGAP45, NCF4, BPI,
ANXA4, SH3GL2, SNX21, RHOB, SYT7, A2M, CD209, EPS8, CD1B, FN1, HIP1, CLPB, EZR, WNT4, WAS, ATP6V1G1, STX6, BCKDHA, ARF1, G6PC1, CD300LB, TLR3, NAIP, CD1C, NAV2,
SH3GLB1, RAP1A, FCGRT, MGAM, WASL, RUBCN, CSF2, PTPN11, TTC29, SLC48A1, SMPD1, HLA-C, PTPRD, LYPD1, PDCD6IP, CLC, ATP6V0A1, KIFC1, SAG, WASHC4, PTPN12, HLA-E, YES1, FCGR1A, IL1A,
CALCOCO2, CYBB, GSTA2, RAB22A, CTTN, VPS33B, NTS, PLA2G4A, UTY, GBP5, NDUFAB1, CD40, RBP3, NPC1, FXYD1, INPP5D, MYO1E, IL4, KDM5D, DEFA4, SYTL1, APEH, PLD4, HYAL4, MYO5A,
DEF6, DHX9, GSTA3, GSTA4, GSTA1, PRUNE1, EHD1, LY75, SCAMP1, S100A8, GRK2, C3, INPP5B, ARSH, ATG13, HCFC1, KCTD7, VSIG4, CLPP, MBTPS1, STAB1, WDR72, WASH7P, LVRN, IL10,
SH3GL1, OSTC, RABEP1, WASH6P, IGF2R, RAPGEF3, WASHC1, SNX3, CTSC, RIN3, NOTCH1, NOD2, OCRL, TRHR, SYNJ1, NTSR1, YKT6, RAB11A, RAB21, ANK1, UBASH3B, TSPO, LDLR, SNED1, NLRP10,
IRF3, S100A9, LYN, CD83, HLA-DRB1, BIN1, C5, CD276, PTBP1, HVCN1, AP1S2, OCIAD1, ZNF85, EIF4E1B, CCL3, GSN, CHM, ELANE, RNF19B, CERK, ANPEP, HMGA2, BATF3, SERPINA4, CDKN2A,
STING1, IRF8, TFAP2A, LY96, TNFRSF1A, PPP1R12A, LGALS3, GAPVD1, CD1D, ATP7A, ABCG4, PTPN3, CXCR2, AOPEP, AZU1, SLC30A7, SQSTM1, ADCYAP1R1, CHDH, PPA2, AQR, UGDH, NMS, SNX33, GLUL,
MIP, XDH, CHKA, DHFR, VAV3, RBBP9, NCBP1, CAPN7, NRDC, MYO1C, WDR83, AQP1, RAB11FIP1, ELMO1, KRT15, MEFV, RBKS, PPARGC1B, VIPAS39, EPGN, PLA2G2A, PLEKHB1, AMPD2, VIT, PIK3R1,
VPS39, CYLD, ST8SIA2, OGDH, RAB3C, LRP5, VPS11, MTR, RACK1, MAT1A, SLC26A2, ABCB11, LDLRAP1, DHX36, ENTPD1, SLC9B2, IFI30, BLVRB, CERS2, ENTPD4, NECAP1, CTBP2, USF2, TXNDC17, B4GALNT2,
VAMP1, VARS1, LY9, NPC1L1, MTO1, DDX56, REEP5, ABCB1, NGB, ERVW-1, HPD, RTN4R, TGOLN2, SPAM1, PRB3, TSPAN7, HM13, FANCL, LGMN, EPB41, RD3, STOM, PDGFB, SLC6A4, HLA-DPB1,
HPCA, C7, XPNPEP1, NEXN, HYAL1, PIGB, SLC2A8, ATG9A, SOS1, MAP2K1, PTPN6, CYGB, TAPBP, DDX1, SLC2A12, KCNB1, TPT1, USP9X, CDK20, DVL2, TP53INP1, BEAN1, DUT, CD207, CTSE,
PCLO, KRT9, NEUROG1, RAB31, RTN1, TFIP11, PLOD1, FURIN, HSPA8, TMPRSS13, C19orf48P, DGKD, NPC2, PKN1, RAB24, PGM1, HAVCR1, GLA, DRD3, GZMH, VAMP2, DRD4, CYP1A2, ARF5, ARF4,
SPTLC2, ARHGDIA, GP2, RAB5B, MARCKSL1, NLRP4, NT5C1A, CDON, METTL13, KCNJ4, CAST, IDH2, LXN, ECSIT, GNPDA1, PICALM, PAK1IP1, MRPS7, NINJ1, PLA2G10, MTHFS, MMP12, GJB6, PLIN2, RASGRP3,
IL4R, CD19, PAK1, SNF8, REN, CLIC3, FAM3C, TIRAP, LIPI, VDAC1, KDELR1, ABR, CD1E, STX3, TCN1, RAB9A, HIP1R, MIR210, MREG, PER3, DGKB, ABCC4, SGSM3, NLRP6, IDE,
LARS1, NBR1, CNTN3, CLEC9A, PDP1, VSX1, FYCO1, KTN1, LNPEP, LAP3, SH2D1A, PCSK6, NOX1, MSMB, ANXA6, PSMB4, SLC17A5, F2R, FSCN1, IRF1, IL22, CD55, CEACAM3, ANTXR2
